Organism: Homo sapiens
Source: Enrichr library Elsevier Pathway Collection
Set type: genes taking part in a curated pathway
Resource: http://www.transgene.ru/disease-pathways/

Genes (17):
NR4A2 TRAF6 MAP3K7 IRAK4 IRAK1 PTGS2 MYD88 NOS1 SNCA NFKBIA LY96 TLR4 IL6 IL1B CD14 TNF IL1A

Gene list: Microglia Activation in Parkinson's Disease
